# ZNF574 (zinc finger protein 574)

Organism: Homo sapiens
Source: DoRothEA, low-confidence levels D and E
Confidence scale: A (highest, curated) to E (lowest, predicted from motifs or co-expression)

Confidence E, positive mode of regulation (283):
AAR2 ABT1 ADPRS ADRM1 AHDC1 ALKBH4 AMBRA1 AMER1 ARFGAP2 ASB6 BAHD1 BANP BAP1 BLOC1S3 BLOC1S4 BORCS6 BRD1 BRD2 BRD4 BRF2 BRPF1 BUD13 C11orf68 C2orf81 C6orf47
CARM1 CCAR2 CCDC71 CCDC97 CDIPT CDKN2AIP CHERP CHST14 CHTF8 CLP1 CLPTM1 COG8 COIL CREBBP CRKL CSTF1 CYB561A3 DAXX DDA1 DDX20 DDX28 DEDD2 DGCR2 DHX30 DHX8
DNTTIP1 DPF2 DUSP7 EEFSEC EID2 EIF1AD ELAVL1 EP300 ESS2 FAF2 FAM193A FAM222B FBRS FBXL14 FBXO46 FIZ1 FTSJ3 FXR2 FZR1 GCC1 GID8 GPANK1 GPATCH3 GPKOW GPN2
GPRC5C GSK3A GTF2F1 HCFC1 HIRIP3 HNRNPA0 HNRNPUL1 HNRNPUL2 HOMEZ HPS6 IMP3 INKA1 INTS15 INTS5 IP6K1 IRF2BP1 ISG20L2 JAGN1 JMJD8 KAT5 KBTBD4 KCTD2 KCTD21 KEAP1 KHSRP
KIAA2013 KLHL26 KTI12 LENG1 LRRC47 LSM14B MAD2L1BP MAP1S MAPK7 MED26 MEPCE METTL13 MFAP1 MIEF2 MOCS3 MRFAP1L1 MRM2 MRM3 MRPL49 MRPS2 MSANTD4 MUL1 NAIF1 NCOA5 NCOA6
NCOR2 NELFA NELFB NFKBIB NOP53 NR2C2AP NRF1 NSMCE3 NUDT16L1 NUP62 PAF1 PARS2 PCBP1 PDRG1 PHAX PHF23 PIAS4 PIGS PNPLA6 POGK POLDIP3 POLR2C POP7 PPP2R1A PRCC
PRKAR1B PRMT2IP PRPF6 PRPF8 PRRC2A PYGO2 RAB1B RAB35 RAE1 RANBP3 RAVER1 RBM15B RBM42 RETREG2 RFX1 RIC8A RIOX1 RNF113A RNF25 RNF26 RNF40 RPP38 RPUSD2 RRAGA RTL6
SAC3D1 SAFB SART1 SCAF1 SCAP SETD1A SF3A1 SF3A2 SF3B4 SGF29 SIN3A SMG8 SPATA2 SRCAP SRSF8 STRIP1 STX5 SUPT4H1 TADA2B TAF6 TAOK2 TBC1D10B TBC1D25 TBCC TBL2
TECPR2 TERF2 THAP11 THAP7 TIGD5 TIMM29 TMEM109 TMEM115 TMEM165 TMEM186 TMEM203 TMEM222 TOB2 TP53RK TRIM28 TSEN34 TTI2 TUSC1 UBA1 UBE2I UBIAD1 UBN1 UBOX5 UBQLN2 UBTF
UPF1 URGCP USP19 USP27X USP5 VPS11 VPS18 VPS72 WDR82 WIZ XAB2 XRCC1 ZBTB39 ZBTB4 ZBTB45 ZBTB7A ZC3H10 ZCCHC3 ZDHHC24 ZNF134 ZNF16 ZNF2 ZNF213 ZNF263 ZNF282
ZNF296 ZNF317 ZNF319 ZNF398 ZNF408 ZNF416 ZNF425 ZNF48 ZNF526 ZNF622 ZNF646 ZNF649 ZNF653 ZNF668 ZNF672 ZNF687 ZNF689 ZNF696 ZNF703 ZNF746 ZNF747 ZNF764 ZNF768 ZNF777 ZNF786
ZNF79 ZNF830 ZNF835 ZNHIT2 ZSCAN22 ZSCAN25 ZSWIM1 ZXDB
